Organism: Homo sapiens
Source: Harmonizome dataset MotifMap Predicted Transcription Factor Targets
Set type: transcription factor
Association: target gene-transcription factor associations predicted using known transcription factor binding site motifs
Measurement: association by computational motif search

Genes (1):
- HECW1 (HECT, C2 and WW domain containing E3 ubiquitin protein ligase 1)

Gene list: OTX2
orthodenticle homeobox 2. This gene encodes a member of the bicoid subfamily of homeodomain-containing transcription factors. The encoded protein acts as a transcription factor and plays a role in brain, craniofacial, and sensory organ development. The encoded protein also influences the proliferation and differentiation of dopaminergic neuronal progenitor cells during mitosis. Mutations in this gene cause syndromic microphthalmia 5 (MCOPS5) and combined pituitary hormone deficiency 6 (CPHD6). This gene is also suspected of having an oncogenic role in medulloblastoma. Alternative splicing results in multiple transcript variants encoding distinct isoforms. Pseudogenes of this gene are known to exist on chromosomes two and nine. [provided by RefSeq, Jul 2012] (NCBI Entrez Gene Database, 5015)
